GO term: negative regulation of fatty acid metabolic process
Species: Pseudomonas aeruginosa PAO1
Database: Gene Ontology annotations
Description: Any process that stops, prevents, or reduces the frequency, rate or extent of the chemical reactions and pathways involving fatty acids.
Identifier: GO:0045922
Synonyms: down regulation of fatty acid metabolic process; down-regulation of fatty acid metabolic process; downregulation of fatty acid metabolic process; negative regulation of fatty acid metabolism
Parent terms: is a regulation of fatty acid metabolic process; is a negative regulation of lipid metabolic process; is a negative regulation of small molecule metabolic process
Regulates: negatively regulates fatty acid metabolic process
Aspect: biological process
Evidence codes: IMP mutant phenotype

Genes annotated directly (1):
- desT (transcriptional regulator): involved in, IMP PMID:16573679
